Transcription factor: YY1 (YY1 transcription factor)
Species: Homo sapiens
Database: TransmiR v3, literature

Activated microRNAs (13):
- hsa-mir-1: PMID 22319554
- hsa-mir-1260b: SPCA1, ChIP, Luciferase reporter assay; PMID 30737371
- hsa-mir-135b: MIA PaCa-2;Panc-1, ChIP, Luciferase reporter assay; PMID 29396463
- hsa-mir-137: PMID 25434007
- hsa-mir-141: SH-SY5Y, Luciferase reporter assay; PMID 36680208
- hsa-mir-181a: Jurkat Tcells;HEK-293T, ChIP, Luciferase reporter assay; PMID 30076309
- hsa-mir-2682: PMID 25434007
- hsa-mir-27a: U266 ;RIPMI8266, ChIP; PMID 35038059
- hsa-mir-320a: HeLa, ChIP, Luciferase reporter assay; PMID 30066913
- hsa-mir-520c: A549, Luciferase reporter assay; PMID 30942957
- hsa-mir-548t: BXPC-3;PANC-1, ChIP; PMID 32341359
- hsa-mir-9: PLC-PRF-5, Luciferase reporter assay; PMID 36669583
- hsa-mir-HCC2: Huh7, Luciferase reporter assay; PMID 36999621

Repressed microRNAs (19):
- hsa-mir-449a: HEK-293T, Luciferase reporter assay; PMID 31159863
- hsa-let-7a-3: feedback loop; PMID 23676502
- hsa-mir-29c: feedback loop; PMID 18977326
- hsa-mir-263a: HEK-293T, EMSA, ChIP; PMID 35797383
- hsa-mir-9-3: PMID 26104682
- hsa-mir-873: MDA-MB-231;HEK-293T, ChIP; PMID 32711380
- hsa-mir-500a: LoVo, ChIP, Luciferase reporter assay; PMID 30737378
- hsa-mir-30a: PANC-1, ChIP, Luciferase reporter assay; PMID 29052509
- hsa-mir-372: feedback loop; PMID 24991827
- hsa-mir-9-2: PMID 26800240
- hsa-let-7a-2: feedback loop; PMID 23676502
- hsa-mir-5590: MDA-MB-231;BT549, ChIP, Luciferase reporter assay; PMID 31190375
- hsa-mir-99a: HO8910;SKOV3, ChIP, Luciferase reporter assay; PMID 32199224
- hsa-mir-10a: PMID 26821827
- hsa-mir-103a-1: LN229, ChIP, Luciferase reporter assay; PMID 34905060
- hsa-mir-29b: PMID 18977326
- hsa-mir-31: feedback loop; PMID 22264793
- hsa-mir-9-1: PMID 26104682, 26800240
- hsa-let-7a-1: feedback loop; PMID 23676502

microRNAs reported both ways (3):
- hsa-mir-140: cartilage stem cells, ChIP; MCF-7, ChIP, Luciferase reporter assay; PMID 37295026, 31471584
- hsa-mir-155: PMID 24675724, 26985867
- hsa-mir-29a: feedback loop; PMID 28593745, 18977326
